# GOBP_CAMKK_AMPK_SIGNALING_CASCADE

Organism: Homo sapiens
Source: MSigDB 2026.2.Hs, GO biological process

CAMKK-AMPK signaling cascade

Members (8):
CAMKK2, HTT, IRGM, LRRK2, MYH7B, PCP4, PRKAA1, TREM2

Exact source: GO:0061762
